Relations of Homo sapiens CLDN18 in curated interaction databases, through Pathway Commons

CLDN18 interacts with ACTBL2 (IntAct/BioGRID) [PMID 28514442, 33961781]; CLDN19 (IntAct/DIP) [PMID 19706394]; EHHADH (IntAct/BioGRID) [PMID 32296183]; PMP22 (IntAct/BioGRID) [PMID 32296183]; THEM4 (IntAct/BioGRID) [PMID 28514442, 33961781]; TUBA8 (BioGRID) [PMID 32296183].